# Cockayne syndrome A

Organism: Homo sapiens
Source: Alliance of Genome Resources disease annotations
Evidence codes: IAGP association of genotype and phenotype

A Cockayne syndrome that has material basis in homozygous or compound heterozygous mutation in the gene encoding the group 8 excision repair cross-complementing protein on chromosome 5q11.

Associated genes (1):
- ERCC8 (ERCC excision repair 8, CSA ubiquitin ligase complex subunit): implicated, IAGP PMID:16865293; IAGP

Identifier: DOID:0080907
Synonyms: Cockayne syndrome, classical; Cockayne syndrome type 1; Cockayne syndrome type A; CSA; group A Cockayne syndrome; Type I Cockayne Syndrome
Parent terms: is a Cockayne syndrome
